Factor: SOX2 (SRY-box transcription factor 2) (part 5 of 7)
Species: Homo sapiens
Database: GTRD 20.06
Method: at least one ChIP-seq meta-cluster of the factor in the promoter, -1000 to +100 bp from the transcription start site

Bound genes, continued:
LINC01825, LINC01831, LINC01833, LINC01843, LINC01844, LINC01846, LINC01849, LINC01852, LINC01861, LINC01870, LINC01876, LINC01885, LINC01886, LINC01895, LINC01902, LINC01910, LINC01919, LINC01920, LINC01923, LINC01925, LINC01929, LINC01932, LINC01953, LINC01962, LINC01964,
LINC01968, LINC01970, LINC01972, LINC01978, LINC01989, LINC01990, LINC02011, LINC02014, LINC02015, LINC02026, LINC02028, LINC02029, LINC02052, LINC02054, LINC02055, LINC02068, LINC02093, LINC02098, LINC02101, LINC02104, LINC02106, LINC02112, LINC02118, LINC02123, LINC02125,
LINC02135, LINC02142, LINC02159, LINC02166, LINC02168, LINC02172, LINC02175, LINC02180, LINC02192, LINC02200, LINC02202, LINC02205, LINC02209, LINC02210, LINC02210-CRHR1, LINC02223, LINC02226, LINC02236, LINC02245, LINC02253, LINC02265, LINC02268, LINC02269, LINC02280, LINC02288,
LINC02289, LINC02305, LINC02321, LINC02325, LINC02331, LINC02338, LINC02343, LINC02345, LINC02349, LINC02356, LINC02366, LINC02377, LINC02381, LINC02386, LINC02387, LINC02391, LINC02393, LINC02403, LINC02408, LINC02418, LINC02453, LINC02458, LINC02461, LINC02473, LINC02482,
LINC02507, LINC02509, LINC02511, LINC02522, LINC02525, LINC02529, LINC02532, LINC02538, LINC02541, LINC02547, LINC02569, LINC02572, LINC02576, LINC02582, LINC02593, LINC02608, LINC02609, LINC02610, LINC02611, LINC02613, LINC02614, LINC02617, LINC02633, LINC02639, LINC02644,
LINC02669, LINC02674, LINC02693, LINC02706, LINC02709, LINC02711, LINC02722, LINC02723, LINC02730, LINC02731, LINC02739, LINC02741, LINC02743, LINC02747, LINC02749, LINC02751, LINC02763, LINC02764, LINC02777, LINC02790, LINC02798, LINC02823, LINC02831, LINC02833, LINC02837,
LINC02845, LINC02846, LINC02848, LINC02851, LINC02864, LINC02868, LINC02873, LINC02875, LINC02882, LINC02889, LINC02901, LINC02902, LINC02915, LINC02931, LINC02944, LINC02950, LINC02955, LINC02958, LINC02961, LINC02971, LINC02980, LINC02981, LINC02983, LINC02985, LINC02987,
LINC02997, LINC03002, LINC03007, LINC03009, LINC03011, LINC03013, LINC03014, LINC03015, LINC03017, LINC03033, LINC03040, LINC03046, LINC03051, LINC03053, LINC03063, LINC03078, LINC03095, LINC03110, LINC03122, LINC03126, LINC03135, LINC03143, LINC03146, LINC03152, LINGO1,
LINS1, LIPA, LIPC-AS1, LIPE, LIPG, LIPH, LIPT1, LIPT2, LIPT2-AS1, LITAF, LITATS1, LIX1, LIX1L, LIX1L-AS1, LL0XNC01-250H12.3, LLGL1, LLGL2, LLPH, LLPH-DT, LMAN1, LMAN1L, LMAN2, LMAN2L, LMBR1L, LMBRD1,
LMBRD2, LMCD1, LMF1, LMF2, LMLN, LMNA, LMNB1, LMNB1-DT, LMNB2, LMNTD1, LMNTD2, LMO1, LMO2, LMO3, LMO4, LMO7, LMO7-AS1, LMOD1, LMTK2, LMTK3, LMX1A, LNC-LBCS, LNCATV, LNCTAM34A, LNP1,
LNPEP, LNPK, LNX1, LNX1-AS2, LNX2, LOC100128079, LOC100128293, LOC100128770, LOC100129434, LOC100129607, LOC100130268, LOC100130587, LOC100130612, LOC100130801, LOC100131496, LOC100132659, LOC100271832, LOC100287148, LOC100287430, LOC100288637, LOC100418723, LOC100418888, LOC100419318, LOC100419700, LOC100419761,
LOC100420066, LOC100420089, LOC100420114, LOC100420534, LOC100420658, LOC100420930, LOC100421093, LOC100421259, LOC100422398, LOC100422399, LOC100422564, LOC100505942, LOC100506235, LOC100506474, LOC100506869, LOC100507053, LOC100507250, LOC100533631, LOC100533727, LOC100652758, LOC100996437, LOC100996660, LOC100996696, LOC101926907, LOC101926964,
LOC101927018, LOC101927143, LOC101927377, LOC101927572, LOC101927588, LOC101927609, LOC101927661, LOC101927687, LOC101927702, LOC101927769, LOC101927822, LOC101927825, LOC101927845, LOC101927993, LOC101928008, LOC101928053, LOC101928254, LOC101928392, LOC101928450, LOC101928499, LOC101928782, LOC101928881, LOC101928893, LOC101928894, LOC101928924,
LOC101928994, LOC101929106, LOC101929130, LOC101929227, LOC101929268, LOC101929270, LOC101929408, LOC101929457, LOC101929470, LOC101929494, LOC101929566, LOC101929609, LOC101929657, LOC101929698, LOC101930276, LOC102546299, LOC102723305, LOC102723536, LOC102723670, LOC102723701, LOC102723831, LOC102723834, LOC102724479, LOC102724637, LOC102724719,
LOC102724849, LOC105274304, LOC105369167, LOC105369728, LOC105369885, LOC105370047, LOC105370103, LOC105370169, LOC105370460, LOC105370532, LOC105370777, LOC105370791, LOC105370792, LOC105370906, LOC105370921, LOC105370947, LOC105370969, LOC105370997, LOC105371006, LOC105371062, LOC105371083, LOC105371129, LOC105371143, LOC105371430, LOC105371508,
LOC105371574, LOC105371712, LOC105371734, LOC105371773, LOC105371899, LOC105371956, LOC105372143, LOC105372165, LOC105372253, LOC105372295, LOC105372321, LOC105372424, LOC105372430, LOC105372435, LOC105372480, LOC105372703, LOC105372705, LOC105372710, LOC105372725, LOC105372988, LOC105373346, LOC105373496, LOC105373643, LOC105373888, LOC105373974,
LOC105374042, LOC105374235, LOC105374308, LOC105374655, LOC105374901, LOC105374971, LOC105375344, LOC105375358, LOC105375448, LOC105375483, LOC105375484, LOC105375610, LOC105375743, LOC105375875, LOC105375971, LOC105375977, LOC105376314, LOC105376588, LOC105376805, LOC105377134, LOC105377329, LOC105377438, LOC105378464, LOC105378482, LOC105379699,
LOC107984010, LOC107984574, LOC107984643, LOC107984827, LOC107984948, LOC107985101, LOC107985532, LOC107986277, LOC107986281, LOC107986375, LOC107986448, LOC107986453, LOC107986822, LOC107986837, LOC112268411, LOC115308161, LOC117779438, LOC122455340, LOC122526780, LOC124900179, LOC124900192, LOC124900209, LOC124900217, LOC124900226, LOC124900246,
LOC124900256, LOC124900275, LOC124900291, LOC124900306, LOC124900307, LOC124900316, LOC124900327, LOC124900339, LOC124900346, LOC124900380, LOC124900406, LOC124900409, LOC124900426, LOC124900442, LOC124900444, LOC124900476, LOC124900504, LOC124900553, LOC124900557, LOC124900562, LOC124900563, LOC124900886, LOC124901020, LOC124901355, LOC124901405,
LOC124901409, LOC124901449, LOC124901507, LOC124901509, LOC124901990, LOC124902013, LOC124902045, LOC124902062, LOC124902076, LOC124902108, LOC124902178, LOC124902280, LOC124902453, LOC124902629, LOC124902727, LOC124902752, LOC124902769, LOC124902815, LOC124902827, LOC124902860, LOC124902888, LOC124903031, LOC124903372, LOC124903387, LOC124903417,
LOC124903587, LOC124903629, LOC124903667, LOC124903670, LOC124903956, LOC124904048, LOC124904154, LOC124904332, LOC124904478, LOC124904498, LOC124904522, LOC124904631, LOC124904634, LOC124904671, LOC124904686, LOC124904695, LOC124904769, LOC124904795, LOC124904806, LOC124904890, LOC124904917, LOC124904975, LOC124905013, LOC124905119, LOC124905176,
LOC124905349, LOC124906195, LOC124906345, LOC124906551, LOC124907760, LOC124907878, LOC124907890, LOC124907978, LOC124909425, LOC124909496, LOC127814295, LOC158434, LOC283299, LOC284788, LOC284798, LOC400026, LOC403312, LOC645266, LOC645967, LOC646012, LOC646071, LOC646665, LOC732229, LOC93429, LOH12CR2,
LONP1, LONP2, LONRF1, LOX, LOXL1, LOXL1-AS1, LOXL2, LOXL3, LPAR1, LPAR2, LPAR4, LPAR6, LPCAT3, LPCAT4, LPIN1, LPIN2, LPIN3, LPP, LPP-AS2, LPXN, LRAT, LRATD1, LRATD2, LRBA, LRCH1,
LRCH3, LRCH4, LRCOL1, LRFN2, LRFN3, LRFN4, LRGUK, LRIF1, LRIG1, LRIG2, LRIG3, LRIG3-DT, LRMDA, LRP1, LRP10, LRP12, LRP1B, LRP2, LRP2BP, LRP2BP-AS1, LRP3, LRP4-AS1, LRP5, LRP6, LRP8,
LRPPRC, LRR1, LRRC1, LRRC1-DT, LRRC10B, LRRC14, LRRC17, LRRC2, LRRC2-AS1, LRRC20, LRRC23, LRRC27, LRRC28, LRRC34, LRRC36, LRRC37A11P, LRRC37A17P, LRRC37A3, LRRC37A5P, LRRC37B, LRRC3B, LRRC4, LRRC40, LRRC41, LRRC42,
LRRC43, LRRC45, LRRC46, LRRC47, LRRC49, LRRC4C, LRRC51, LRRC52, LRRC56, LRRC57, LRRC58, LRRC59, LRRC66, LRRC69, LRRC7, LRRC73, LRRC74B, LRRC75B, LRRC77P, LRRC8A, LRRC8B, LRRC8C, LRRC8C-DT, LRRC8D, LRRC9,
LRRCC1, LRRD1, LRRFIP2, LRRIQ1, LRRK1, LRRK2, LRRN1, LRRN3, LRRN4, LRRTM1, LRRTM2, LRRTM3, LRRTM4, LRSAM1, LRTM1, LRWD1, LSAMP, LSG1, LSM10, LSM11, LSM12, LSM14A, LSM14B, LSM2, LSM4,
LSM5, LSM6, LSM8, LSMEM1, LSR, LTA4H, LTAP1, LTBP1, LTBP2, LTBP3, LTBP4, LTBR, LTK, LTN1, LTO1, LTV1, LUARIS, LUC7L, LUC7L2, LUC7L3, LUCAT1, LUM, LURAP1L, LURAP1L-AS1, LUZP1,
LUZP2, LY6K, LY6S-AS1, LY75, LY75-CD302, LYAR, LYN, LYPD1, LYPD3, LYPD5, LYPD6, LYPD6B, LYPLA1, LYPLA2, LYPLAL1, LYPLAL1-DT, LYRM1, LYRM2, LYRM4, LYRM7, LYRM9, LYSET, LYSMD1, LYSMD3, LYSMD4,
LYST, LYVE1, LZTFL1, LZTR1, LZTS1, LZTS1-AS1, LZTS2, LZTS3, M6PR, MAB21L2, MAB21L4, MACC1, MACC1-AS1, MACC1-OT1, MACF1, MACO1, MACROD1, MACROD2, MACROH2A1, MACROH2A2, MAD1L1, MAD2L1, MAD2L1BP, MAD2L2, MADD,
MADD-AS1, MAEA, MAF, MAF1, MAFA, MAFB, MAFF, MAFG, MAFK, MAGEB1, MAGEB4, MAGED1, MAGED2, MAGEF1, MAGI1, MAGI2, MAGI2-AS2, MAGI2-AS3, MAGI3, MAGIX, MAGOH, MAGOH-DT, MAGOHB, MAGT1, MAHAC,
MAIP1, MAK16, MAL2, MALAT1, MALRD1, MALSU1, MALT1, MAMDC2-AS1, MAML1, MAML3, MAN1A1, MAN1A2, MAN1B1, MAN1B1-DT, MAN1C1, MAN2A1, MAN2A2, MAN2B2, MAN2C1, MANBA, MANBAL, MANCR, MANEA, MANEA-DT, MANEAL,
MANF, MANSC1, MAOA, MAP1A, MAP1B, MAP1LC3A, MAP1LC3B, MAP1LC3B2, MAP1S, MAP2, MAP2K1, MAP2K2, MAP2K3, MAP2K4, MAP2K4P1, MAP2K5, MAP2K6, MAP2K7, MAP3K1, MAP3K10, MAP3K11, MAP3K12, MAP3K13, MAP3K14, MAP3K19,
MAP3K2, MAP3K2-DT, MAP3K21, MAP3K3, MAP3K4, MAP3K4-AS1, MAP3K5, MAP3K6, MAP3K7, MAP3K7CL, MAP3K8, MAP3K9, MAP3K9-DT, MAP4, MAP4K1, MAP4K1-AS1, MAP4K2, MAP4K3, MAP4K3-DT, MAP4K4, MAP4K5, MAP6D1, MAP7-AS1, MAP7D1, MAP7D3,
MAP9, MAPDA, MAPK1, MAPK10, MAPK12, MAPK13, MAPK14, MAPK15, MAPK6, MAPK6-DT, MAPK7, MAPK8, MAPK8IP1, MAPKAP1, MAPKAPK3, MAPKAPK5, MAPKAPK5-AS1, MAPKBP1, MAPRE1, MAPRE2, MAPRE3, MAPT, MARCHF1, MARCHF10, MARCHF10-AS1,
MARCHF3, MARCHF4, MARCHF5, MARCHF6, MARCHF6-DT, MARCHF7, MARCHF9, MARCKS, MARCKSL1, MARF1, MARK1, MARK2, MARK3, MARK4, MARS1, MARS2, MARVELD3, MASP1, MAST1, MAST2, MAST4, MASTL, MAT1A, MAT2A, MAT2B,
MATCAP1, MATCAP2, MATN1-AS1, MATN3, MATR3, MAU2, MAX, MAZ, MB, MB21D2, MBD1, MBD2, MBD4, MBD5, MBD6, MBIP, MBL1P, MBLAC2, MBNL1, MBNL1-AS1, MBNL3, MBOAT1, MBOAT2, MBOAT7, MBP,
MBTD1, MBTPS1, MBTPS2, MC1R, MC4R, MCAM, MCAT, MCC, MCCC1, MCCC2, MCEE, MCF2, MCF2L, MCF2L2, MCFD2, MCIDAS, MCL1, MCM10, MCM2, MCM3, MCM3AP, MCM4, MCM5, MCM6, MCM7,
MCM8, MCM8-AS1, MCM9, MCMBP, MCOLN1, MCOLN2, MCOLN3, MCPH1-DT, MCRIP1, MCRIP2, MCRS1, MCTP1, MCTP2, MCTS1, MCTS2, MCU, MCUR1, MDC1, MDFIC, MDGA1, MDGA2, MDH1, MDH1B, MDH2, MDK,
MDM2, MDM4, MDN1, MDP1, ME1, ME2, ME3, MEA1, MEAF6, MEAK7, MECOM, MECP2, MECR, MED1, MED11, MED12, MED12L, MED13, MED13L, MED14, MED15, MED16, MED17, MED18, MED19,
MED20, MED21, MED22, MED23, MED24, MED25, MED26, MED27, MED28, MED28-DT, MED29, MED30, MED31, MED4, MED6, MED7, MED8, MEF2A, MEF2C, MEF2C-AS1, MEF2C-AS2, MEF2D, MEG3, MEGF11, MEGF8,
MEGF9, MEI4, MEIG1, MEIKIN, MEIOB, MEIOC, MEIS1, MEIS1-AS2, MEIS2, MEIS3, MELK, MELTF, MELTF-AS1, MEMO1, MEMO1P4, MEN1, MEOX1, MEPCE, MERTK, MESD, MEST, MET, METAP1, METAP1D, METAP2,
Metazoa_SRP, METRN, METRNL, METTL1, METTL13, METTL14, METTL14-DT, METTL15, METTL16, METTL17, METTL18, METTL21A, METTL23, METTL25, METTL25B, METTL26, METTL27, METTL2A, METTL2B, METTL3, METTL4, METTL5, METTL8, METTL9, MEX3A,
MEX3B, MEX3C, MEX3D, MFAP1, MFAP3, MFAP4, MFAP5, MFF, MFF-DT, MFGE8, MFHAS1, MFN1, MFN2, MFSD1, MFSD11, MFSD12, MFSD2A, MFSD6, MFSD8, MGA, MGAM, MGAT1, MGAT2, MGAT3, MGAT4A,
MGAT4B, MGAT4C, MGAT5, MGAT5B, MGC12916, MGC16275, MGLL, MGME1, MGP, MGRN1, MGST1, MGST2, MGST3, MIA2, MIA2-AS1, MIA3, MIAT, MIATNB, MIB1, MIB2, MICA, MICAL1, MICAL2, MICAL3, MICALL1,
MICOS10, MICOS10-DT, MICOS13, MICU2, MID1, MID1IP1, MIDEAS, MIDN, MIEF1, MIEF2, MIEN1, MIF, MIGA1, MIGA2, MIIP, MILIP, MIMS1, MIMS2, MINCR, MINDY1, MINDY2, MINDY2-DT, MINDY3, MINK1, MINPP1,
MIOS, MIPEP, MIPEPP3, MIPOL1, MIR100HG, MIR106AHG, MIR1179, MIR1206, MIR1208, MIR1224, MIR124-1HG, MIR124-2HG, MIR124-3, MIR1245A, MIR1249, MIR125B1, MIR1262, MIR128-1, MIR1289-1, MIR1302-3, MIR130AHG, MIR132, MIR1322, MIR135B, MIR141,
MIR155HG, MIR17HG, MIR181A1, MIR181A2HG, MIR181B1, MIR181C, MIR181D, MIR191, MIR193BHG, MIR194-1, MIR200CHG, MIR203A, MIR2052, MIR205HG, MIR208A, MIR210, MIR210HG, MIR2113HG, MIR2117HG, MIR219A1, MIR219A2HG, MIR22HG, MIR2355, MIR298, MIR301A,
MIR301B, MIR302A, MIR302C, MIR302CHG, MIR302D, MIR3115, MIR3119-2, MIR3120, MIR3122, MIR3124, MIR3139, MIR3142HG, MIR3143, MIR3146, MIR3151, MIR3153, MIR3160-2, MIR3165, MIR3166, MIR3173, MIR3174, MIR3178, MIR3180-5, MIR3181, MIR3188,
MIR3190, MIR3193, MIR32, MIR320A, MIR320C1, MIR325HG, MIR326, MIR3529, MIR3613, MIR3617, MIR3621, MIR3622B, MIR3659, MIR3659HG, MIR3660, MIR3664, MIR3665, MIR367, MIR3678, MIR3681HG, MIR3684, MIR3686, MIR3690, MIR375, MIR378D2HG,
MIR378H, MIR3910-2, MIR3913-1, MIR3914-1, MIR3922, MIR3924, MIR3925, MIR3926-2, MIR3928, MIR3934, MIR3936HG, MIR3939, MIR425, MIR4258, MIR4259, MIR4264, MIR4276, MIR4295, MIR4299, MIR4300HG, MIR4307HG, MIR4317, MIR4320, MIR4322, MIR4425,
MIR4429, MIR4435-2HG, MIR4437, MIR4449, MIR4453HG, MIR4458HG, MIR4466, MIR4470, MIR4477A, MIR4479, MIR4482, MIR4483, MIR4487, MIR4488, MIR449A, MIR449C, MIR4500HG, MIR4501, MIR4510, MIR4512, MIR4515, MIR4519, MIR4521, MIR4522, MIR4529,
MIR4540, MIR4634, MIR4638, MIR4659A, MIR4669, MIR4674, MIR4677, MIR4682, MIR4697HG, MIR4715, MIR4727, MIR4729, MIR4733, MIR4733HG, MIR4734, MIR4736, MIR4754, MIR4755, MIR4757, MIR4764, MIR4770, MIR4774, MIR4780, MIR4799, MIR4999,
MIR504, MIR5087, MIR5091, MIR5093, MIR512-1, MIR512-2, MIR513B, MIR5188, MIR5189, MIR520H, MIR539, MIR548AL, MIR548AP, MIR548AQ, MIR548AU, MIR548AW, MIR548F1, MIR548F2, MIR548H3, MIR548H4, MIR548J, MIR548Q, MIR548S, MIR549A, MIR5580,
MIR5584, MIR5680, MIR5683, MIR5695, MIR5696, MIR5699, MIR570, MIR5700, MIR5702, MIR5708, MIR5739, MIR577, MIR583, MIR584, MIR596, MIR601, MIR6076, MIR6077, MIR615, MIR618, MIR635, MIR638, MIR6503, MIR6512, MIR6740,
MIR6781, MIR6790, MIR6839, MIR6853, MIR6870, MIR7-2, MIR7-3, MIR7-3HG, MIR7156, MIR7157, MIR759, MIR762HG, MIR7845, MIR7853, MIR7973-1, MIR8053, MIR8059, MIR885, MIR889, MIR9-1HG, MIR9-3HG, MIR924HG, MIR933, MIR938, MIR942,
MIR99AHG, MIRLET7I, MIRLET7IHG, MIS12, MIS18A, MIS18BP1, MISFA, MISP, MITD1, MITF, MIX23, MKI67, MKKS, MKLN1, MKLN1-AS, MKNK1, MKNK2, MKRN1, MKRN2, MKRN2OS, MKRN3, MKRN4P, MKS1, MKX, MLC1,
MLEC, MLF1, MLF1-DT, MLF2, MLH1, MLLT1, MLLT10, MLLT3, MLLT6, MLPH, MLST8, MLXIP, MLYCD, MMAB, MMACHC, MMADHC, MMD, MMEL1, MMP1, MMP10, MMP11, MMP13, MMP15, MMP16, MMP2,
MMRN1, MMRN2, MMS19, MMS22L, MMUT, MN1, MNAT1, MND1, MNMIP1, MNS1, MNT, MNX1, MOAP1, MOB1B, MOB3A, MOB4, MOBP, MOCS2, MOCS2-DT, MOCS3, MOGAT2, MOGS, MOK, MON1A, MON1B,
MON2, MORC1, MORC2, MORC3, MORC4, MORF4L1, MORF4L2, MORN1, MORN2, MORN3, MORN4, MORN5, MOSPD1, MOSPD2, MOSPD3, MOV10, MOV10L1, MOXD1, MPC1, MPC2, MPDU1, MPDU1-AS1, MPDZ, MPHOSPH10, MPHOSPH10P1,
MPHOSPH6, MPHOSPH8, MPHOSPH9, MPI, MPIG6B, MPLKIP, MPND, MPO, MPP1, MPP2, MPP4, MPP7, MPPE1, MPRIP, MPV17, MPV17L2, MPZL1, MPZL2, MPZL3, MRAP2, MRAS, MRC1, MRE11, MRFAP1, MRFAP1L1,
MRFAP1L2, MRGPRF-AS1, MRGPRG-AS1, MRGPRX13P, MRI1, MRM1, MRM2, MRM3, MRNIP, MRNIP-DT, MRO, MROH1, MROH8, MRPL1, MRPL10, MRPL11, MRPL12, MRPL13, MRPL14, MRPL15, MRPL16, MRPL17, MRPL18, MRPL19, MRPL2,
MRPL20-AS1, MRPL21, MRPL22, MRPL24, MRPL27, MRPL28, MRPL3, MRPL30, MRPL32, MRPL33, MRPL34, MRPL35, MRPL36, MRPL37, MRPL38, MRPL39, MRPL4, MRPL40, MRPL41, MRPL42, MRPL43, MRPL44, MRPL45, MRPL46, MRPL47,
MRPL48, MRPL49, MRPL50, MRPL51, MRPL52, MRPL53, MRPL54, MRPL58, MRPL9, MRPS10, MRPS11, MRPS12, MRPS14, MRPS15, MRPS16, MRPS17, MRPS18A, MRPS18B, MRPS18C, MRPS2, MRPS21, MRPS22, MRPS23, MRPS24, MRPS27,
MRPS28, MRPS30, MRPS30-DT, MRPS31, MRPS31P1, MRPS31P5, MRPS33, MRPS34, MRPS5, MRPS6, MRPS7, MRPS9-AS2, MRRF, MRS2, MRTFA, MRTFB, MRTO4, MS4A12, MS4A15, MS4A6E, MSANTD2-AS1, MSANTD3, MSANTD4, MSC, MSC-AS1,
MSGN1, MSH2, MSH5, MSH5-SAPCD1, MSH6, MSI1, MSI2, MSI2-AS1, MSL1, MSL2, MSL3, MSL3P1, MSMO1, MSR1, MSRB1, MSRB2, MSRB3, MST1, MST1R, MSTO1, MSX1, MSX2, MT-ATP6, MT-ATP8, MT-CO1,
MT-CO3, MT-CYB, MT-ND1, MT-ND2, MT-ND3, MT-ND4, MT-ND4L, MT-ND5, MT-ND6, MT-RNR1, MT-RNR2, MT-TA, MT-TC, MT-TE, MT-TF, MT-TG, MT-TH, MT-TI, MT-TK, MT-TL1, MT-TL2, MT-TM, MT-TN, MT-TP, MT-TR,
MT-TS1, MT-TS2, MT-TT, MT-TV, MT-TW, MT-TY, MT1G, MT1X, MT2A, MTA1, MTA2, MTA3, MTAP, MTARC1, MTARC2, MTATP6P1, MTATP8P1, MTBP, MTCH1, MTCH2, MTCL1, MTCL2, MTCL3, MTCO1P11, MTCO1P12,
MTCO1P20, MTCO1P47, MTCO1P52, MTCO2P12, MTCO2P2, MTCO2P20, MTCO3P12, MTCO3P45, MTCO3P46, MTCP1, MTDH, MTDHP2, MTDHP4, MTERF1, MTERF2, MTERF4, MTF1, MTF2, MTFR1, MTFR2, MTG1, MTHFD1, MTHFD1L, MTHFD2, MTHFD2L,
MTHFD2P1, MTHFR, MTHFSD, MTIF2, MTIF3, MTLN, MTM1, MTMR11, MTMR12, MTMR14, MTMR3, MTMR4, MTMR9, MTNAP1, MTND1P15, MTND2P28, MTND2P32, MTND2P40, MTND3P8, MTND4P12, MTND5P11, MTND6P8, MTO1, MTOR, MTPAP,
MTPN, MTR, MTRES1, MTRF1, MTRF1L, MTRFR, MTRR, MTSS1, MTSS2, MTTP, MTUS1, MTUS2, MTX1, MTX2, MTX3, MUC13, MUC20, MUC3A, MUC4, MUCL1, MUL1, MUS81, MUSK, MUSTN1, MUTYH,
MVB12A, MVB12B, MVD, MVK, MXD1, MXD3, MXD4, MXI1, MXRA7, MXRA8, MYADM, MYB, MYBBP1A, MYBL1, MYBPC1, MYC, MYCBP, MYCBP2, MYCL, MYCL-AS1, MYCN, MYCNOS, MYD88, MYEF2, MYEOV,
MYG1, MYH10, MYH14, MYH2, MYH7B, MYH9, MYH9-DT, MYL11, MYL12-AS1, MYL12A, MYL12B, MYL3, MYL5, MYL6, MYL6B, MYL6B-AS1, MYLIP, MYLK, MYLK3, MYMX, MYNN, MYO10, MYO15A, MYO15B, MYO18A,
MYO19, MYO1A, MYO1B, MYO1B-AS1, MYO1C, MYO1D, MYO1E, MYO3A, MYO3B, MYO3B-AS1, MYO5A, MYO5B, MYO5C, MYO7A, MYO9A, MYO9B, MYOCD, MYOCD-AS1, MYOCOS, MYOF, MYOM1, MYOM3, MYORG, MYOT, MYOZ3,
MYPOP, MYRFL, MYRIP, MYSM1, MYT1, MYT1L, MZF1, MZT1, MZT2A, MZT2B, N4BP1, N4BP2L2, N4BP3, NAA11, NAA15, NAA16, NAA20, NAA25, NAA30, NAA35, NAA38, NAA40, NAA50, NAA60, NAA80,
NAALAD2, NAALADL2, NAB1, NAB2, NABP1, NABP2, NACA, NACA4P, NACAD, NACAP2, NACC1, NACC2, NADK, NADK2, NADSYN1, NAE1, NAF1, NAGA, NAGK, NAGLU, NAGPA, NAIF1, NAMPT, NANOG, NANP,
NANS, NAP1L1, NAP1L2, NAP1L4, NAP1L5P1, NAPA, NAPB, NAPG, NARF, NARF-AS2, NARS1, NARS2, NASP, NAT1, NAT10, NAT14, NAT16, NAT9, NATD1, NAV1, NAV2, NAV2-AS4, NAV2-AS5, NAV3, NAXD,
NBAS, NBEA, NBEAL1, NBEAL2, NBN, NBPF1, NBPF11, NBPF12, NBPF14, NBPF21P, NBPF25P, NBPF26, NBPF3, NBR1, NBR2, NCALD, NCAM1, NCAM1-AS2, NCAPD2, NCAPD2P1, NCAPD3, NCAPG, NCAPG2, NCBP1, NCBP2,
NCBP2AS2, NCBP2L, NCDN, NCEH1, NCF2, NCF4, NCK1, NCK1-DT, NCK2, NCKAP1, NCKAP1L, NCKAP5, NCKAP5L, NCKIPSD, NCLN, NCOA1, NCOA2, NCOA3, NCOA4, NCOA5, NCOA7, NCOR1, NCOR2, NCS1, NCSTN,
NDC1, NDC80, NDE1, NDEL1, NDFIP2, NDFIP2-AS1, NDNF, NDP, NDRG1, NDRG2, NDRG3, NDRG4, NDST1, NDST3, NDST4, NDUFA10, NDUFA11, NDUFA12, NDUFA13, NDUFA2, NDUFA3, NDUFA5, NDUFA6, NDUFA6-DT, NDUFA7,
NDUFA8, NDUFA9, NDUFAB1, NDUFAF1, NDUFAF2, NDUFAF3, NDUFAF4, NDUFAF5, NDUFAF6, NDUFAF7, NDUFAF8, NDUFB10, NDUFB11, NDUFB2, NDUFB2-AS1, NDUFB3, NDUFB4, NDUFB4P9, NDUFB5, NDUFB6, NDUFB7, NDUFB8, NDUFB9, NDUFC1, NDUFC2,
NDUFC2-KCTD14, NDUFS1, NDUFS2, NDUFS3, NDUFS4, NDUFS5, NDUFS6, NDUFS7, NDUFS8, NDUFV1, NDUFV1-DT, NDUFV2, NDUFV2-AS1, NDUFV3, NEAT1, NEB, NEBL, NECAB1, NECAB2, NECAB3, NECAP1, NECAP2, NECTIN1, NECTIN1-AS1, NECTIN2,
NECTIN3, NEDD4, NEDD4L, NEDD8, NEDD8-MDP1, NEDD9, NEGR1-IT1, NEIL1, NEIL2, NEIL3, NEK1, NEK10, NEK11, NEK2, NEK2-DT, NEK3, NEK4, NEK5, NEK6, NEK7, NEK8, NEK9, NELFA, NELFCD, NELFE,
NELL1, NELL2, NEMF, NEMP1, NEMP2, NEMP2-DT, NENFP1, NENFP3, NEO1, NEPRO-AS1, NES, NET1, NEU1, NEU3, NEU4, NEURL1B, NEURL2, NEURL4, NEUROD1, NEUROD4, NEUROG1, NEUROG2, NEUROG3, NF1, NF2,
NFASC, NFAT5, NFATC2IP, NFATC3, NFATC4, NFE2, NFE2L1, NFE2L1-DT, NFE2L2, NFE2L3, NFIA, NFIB, NFIL3, NFIX, NFKB1, NFKB2, NFKBIA, NFKBIB, NFKBID, NFKBIE, NFKBIL1, NFKBIZ, NFRKB, NFS1, NFU1,
NFX1, NFYA, NFYB, NFYC, NGDN, NGEF, NGFR, NGLY1, NGRN, NHEJ1, NHERF1, NHERF4, NHLRC2, NHLRC3, NHP2, NHS, NHSL1, NHSL2, NIBAN3, NICN1, NICOL1, NID2, NIF3L1, NIFK, NIFK-AS1,
NIN, NINJ2, NINJ2-AS1, NIP7, NIPA1, NIPA2, NIPAL2, NIPAL3, NIPBL, NIPSNAP1, NIPSNAP2, NIPSNAP3A, NISCH, NIT1, NIT2, NKAIN3, NKAIN4, NKAPD1, NKAPP1, NKD1, NKD2, NKILA, NKIRAS1, NKIRAS2, NKPD1,
NKTR, NKX2-1, NKX2-2, NKX3-1, NKX3-2, NKX6-1, NLE1, NLGN1, NLGN2, NLGN4X, NLK, NLN, NLRP12, NLRP14, NLRP2, NMBR, NMD3, NME1, NME1-NME2, NME2, NME3, NME4, NME6, NME7, NMI,
NMNAT2, NMNAT3, NMRAL1, NMRAL2P, NMRK2, NMT1, NMT2, NMU, NMUR2, NNMT, NNT, NOA1, NOAZFP, NOB1, NOC2L, NOC3L, NOC4L, NOCT, NOD1, NOD2, NODAL, NOL10, NOL11, NOL12, NOL3,
NOL4, NOL4L, NOL6, NOL8, NOL9, NOLC1, NONO, NOP10, NOP14, NOP16, NOP53, NOP58, NOP9, NOPCHAP1, NOS2P4, NOSIP, NOSTRIN, NOTCH1, NOTO, NOTUM, NOVA1, NOVA1-DT, NOX4, NOX5, NOXA1,
NOXO1, NPAS2, NPAT, NPC1, NPC2, NPDC1, NPHP1, NPHP4, NPHS1, NPIPB12, NPL, NPM1, NPM3, NPNT, NPPC, NPR1, NPR3, NPRL2, NPRL3, NPS, NPTN, NPTX1, NPTX2, NPY1R, NQO1,
NQO1-DT, NR1D1, NR1D2, NR1H2, NR1H3, NR2C1, NR2C2, NR2C2AP, NR2E1, NR2F1, NR2F1-AS1, NR2F2, NR2F2-AS1, NR2F6, NR3C1, NR3C1P1, NR3C2, NR4A1, NR4A2, NR4A3, NR5A2, NR6A1, NRARP, NRAS, NRAV,
NRBF2, NRBP1, NRBP2, NRCAM, NRDC, NRDE2, NREP, NREP-AS1, NRF1, NRG1, NRGN, NRIP1, NRIP3-DT, NRK, NRL, NRM, NRP1, NRP2, NRROS, NRSN2, NRSN2-AS1, NRTN, NRXN1, NRXN1-DT, NRXN3,
NRXN3-AS2, NSA2, NSD2, NSD3, NSDHL, NSG1, NSL1, NSMAF, NSMCE1, NSMCE1-DT, NSMCE2, NSMCE3, NSMCE4A, NSRP1, NSUN2, NSUN3, NSUN4, NSUN6, NSUN7, NT5C, NT5C3A, NT5C3AP1, NT5DC1, NT5DC3, NT5M,
NTAN1, NTAQ1, NTHL1, NTM, NTMT1, NTMT2, NTN4, NTNG1, NTNG2, NTPCR, NTS, NTSR2, NUAK1, NUAK2, NUB1, NUBP2, NUBPL, NUCB1, NUCB2, NUCKS1, NUCLEOLIN, NUDC, NUDCD1, NUDCD2, NUDCD3,
NUDT1, NUDT12, NUDT13, NUDT15, NUDT16, NUDT16-DT, NUDT16L1, NUDT16L2P, NUDT17, NUDT18, NUDT19, NUDT2, NUDT21, NUDT22, NUDT3, NUDT4, NUDT5, NUDT6, NUDT8, NUDT9, NUF2, NUFIP1, NUFIP2, NUMA1, NUMBL,
NUP107, NUP133, NUP153, NUP155, NUP160, NUP188, NUP205, NUP214, NUP35, NUP37, NUP42, NUP43, NUP50, NUP50-DT, NUP54, NUP58, NUP62, NUP62CL, NUP85, NUP88, NUP93, NUP93-DT, NUP98, NUS1, NUSAP1,
NUTF2, NUTM1, NUTM2A-AS1, NVL, NWD1, NXF1, NXF4, NXN, NXPE2, NXPE3, NXPH1, NXT1, NYAP1, NYAP2, NYNRIN, OAF, OARD1, OAS1, OAS3, OAT, OAZ1, OAZ2, OAZ3, OBI1-AS1, OBSCN-AS1,
OBSL1, OCA2, OCEL1, OCIAD1, OCIAD2, OCLN, ODAD1, ODAD3, ODAD4, ODAPH, ODC1, ODF2, ODF2L, ODR4, OFD1, OGA, OGDH, OGFOD1, OGFOD2, OGFOD3, OGFR, OGFR-AS1, OGFRL1, OGG1, OGT,
OIP5, OIP5-AS1, OLA1, OLAH, OLFM2, OLFM3, OLFML2B, OLFML3, OLIG2, OLIG3, OLMALINC, OMA1, OMD, ONECUT1, ONECUT2, OPA1, OPA1-AS1, OPA3, OPCML-IT1, OPHN1, OPLAH, OPN3, OPN5, OPRK1, OPRM1,
OPTN, OR10G9, OR10S1, OR13A1, OR13C2, OR13C5, OR13F1, OR2AE1, OR2AT2P, OR2F1, OR2H1, OR2W1-AS1, OR4A9P, OR4C49P, OR4C6, OR4F15, OR4F6, OR4G3P, OR51C4P, OR51E2, OR51M1, OR51V1, OR52E5, OR5BE1P, OR5G5P,
OR5H5P, OR6C74, OR6X1, OR7A5, OR7E14P, OR7E47P, OR8Q1P, OR8X1P, ORAI1, ORAI3, ORC1, ORC2, ORC3, ORC4, ORC6, ORMDL2, ORMDL3, OS9, OSBP, OSBP2, OSBPL10, OSBPL11, OSBPL1A, OSBPL3, OSBPL5,
OSBPL6, OSBPL8, OSBPL9, OSCAR, OSCP1, OSER1, OSER1-DT, OSGEP, OSGEPL1, OSGEPL1-AS1, OSGIN1, OSGIN2, OSR2, OSTC, OSTN-AS1, OTOG, OTOGL, OTUB1, OTUB2, OTUD1, OTUD3, OTUD4, OTUD5, OTUD6B, OTUD6B-AS1,
OTUD7B, OTULIN, OTULIN-DT, OTULINL, OTX1, OTX2, OVCA2, OVOL1, OVOL1-AS1, OVOL2, OVOS2P, OXA1L, OXA1L-DT, OXCT1, OXLD1, OXNAD1, OXR1, OXSR1, P2RX1, P2RX4, P2RX5, P2RX6, P2RY2, P2RY6, P3H1,
P3H2, P3H2-AS1, P3H3, P3H4, P4HA2, P4HB, P4HTM, PA2G4, PAAF1, PABIR1, PABIR2, PABIR3, PABPC1, PABPC4, PABPN1, PACC1, PACRG, PACRG-AS2, PACRG-AS3, PACRGL, PACS2, PACSIN1, PACSIN2, PACSIN3, PADI1,
PADI2, PAF1, PAFAH1B1, PAFAH1B2, PAFAH1B3, PAFAH2, PAG1, PAGR1, PAH, PAICS, PAIP1, PAIP2, PAIP2B, PAK1, PAK1IP1, PAK2, PAK3, PAK4, PAK5, PALB2, PALD1, PALLD, PALM, PALM2, PALMD,
PALS1, PALS2, PAM, PAM16, PAMR1, PAN2, PANK1, PANK1-AS1, PANK2, PANK3, PANK4, PANO1, PANX1, PAPLN, PAPOLA, PAPOLG, PAPPA, PAPSS1, PAPSS2, PAQR3, PAQR4, PAQR6, PAQR8, PAQR9, PAQR9-AS1,
PARAIL, PARD3, PARD3B, PARD6A, PARD6B, PARGP1, PARK7, PARL, PARLP1, PARN, PARP1, PARP10, PARP11, PARP14, PARP16, PARP2, PARP3, PARP6, PARP8, PARP9, PARPBP, PARS2, PARVG, PASD1, PASK,
PATJ, PATL1, PATL1-DT, PATL2, PATZ1, PAWR, PAX2, PAX6, PAX7, PAX9, PAXBP1, PAXBP1-AS1, PAXIP1, PBDC1, PBK, PBLD, PBRM1, PBX1, PBX2, PBX3, PBX4, PBXIP1, PC, PCAT19, PCAT7,
PCBD2, PCBP1, PCBP1-AS1, PCBP2, PCBP2-OT1, PCBP3, PCBP4, PCCA, PCCB, PCDH1, PCDH10, PCDH10-DT, PCDH11X, PCDH12, PCDH15, PCDH18, PCDH19, PCDH7, PCDH8, PCDH9, PCDH9-AS2, PCDHA10, PCDHA2, PCDHA8, PCDHAC2,
PCDHB1, PCDHB10, PCDHB14, PCDHB16, PCDHB2, PCDHB3, PCDHB4, PCDHB5, PCDHB7, PCDHGB1, PCDHGB9P, PCDHGC3, PCDHGC4, PCDHGC5, PCED1B, PCED1B-AS1, PCF11, PCGF1, PCGF2, PCGF3, PCGF3-AS1, PCID2, PCIF1, PCK2, PCLAF,
PCLO, PCM1, PCMT1, PCMTD1, PCMTD2, PCNA, PCNP, PCNPP2, PCNT, PCNX1, PCNX2, PCNX3, PCNX4, PCNX4-DT, PCOLCE2, PCSK1, PCSK4, PCSK5, PCSK6, PCSK7, PCSK9, PCTP, PCYOX1, PCYOX1L, PCYT1A
